Disease: sphingolipidosis
Species: Rattus norvegicus
Database: Rat Genome Database disease ontology annotations
Description: A lipid storage disease characterized by functional deficiencies in the enzymes needed for lysosomal degradation of sphingolipid substrates.
Identifier: DOID:1927
Synonyms: sphingolipidoses; sphingolipid storage disease; sphingolipid storage diseases
Parent terms: is a Lysosomal Storage Diseases, Nervous System; is a lipid storage disease
Child terms with annotated genes: mucosulfatidosis (2); Farber lipogranulomatosis (2); metachromatic leukodystrophy (9); Krabbe disease (2); Fabry disease (10); Niemann-Pick disease (10); Gaucher's disease (12); gangliosidosis (9); sea-blue histiocytosis (1); Sulfatidosis (11)
Evidence codes: ISO sequence orthology

Genes annotated directly (2):
- Asah1 (N-acylsphingosine amidohydrolase 1): susceptibility, ISO PMID:11241842
- Sumf1 (sulfatase modifying factor 1): ISO PMID:12757705

Further genes annotated to more specific terms (50):
Npc2, Msh6, Psap, Sumf2, Col5a2, Npc1, Vdr, Snca, Abcb7, Tnf, Ccl3, Hcfc1, Sncb, Mal, Pklr, Pycr2, Il4, Gla, Stat3, Chit1, Hexb, Cdh1, Apoe, Mylk2, Agt,
Il1a, Itpr1, Cdh23, Gla<em2Mcwi>, Gm2a, Elp1, Sod2, Yars1, Prx, Smpd1, Arsa, Hexa, Krit1, Ar, Gba1, G6pd, Lipa, Glb1, Abl1, Ttn, Mefv, Jak2, Galc, Ace, Gfap
